Organism: Homo sapiens
Source: GenCC gene-disease validity submissions

Genes (1):
- NBN (nibrin): limited (autosomal dominant, Labcorp Genetics (formerly Invitae)) PMID:119292 PMID:1351625

Disease: idiopathic aplastic anemia
Identifier: MONDO:0012197
